autosomal dominant nonsyndromic deafness 65
Xenopus tropicalis, Alliance of Genome Resources disease annotations

An autosomal dominant nonsyndromic deafness that has material basis in mutation in the TBC1D24 gene on chromosome 16p13.

Identifier: DOID:0110586
Synonyms: AUTOSOMAL DOMINANT NONSYNDROMIC HEARING LOSS 65
Parent terms: is a autosomal dominant nonsyndromic deafness; is a Deafness
Evidence codes: IEA electronic annotation

Associated genes (1):
- tbc1d24 (TBC1 domain family member 24): implicated via orthology, IEA based on TBC1D24 (Hsa), Tbc1d24 (Mmu)
